# INTELLECTUAL DEVELOPMENTAL DISORDER, X-LINKED, SYNDROMIC, WITH PIGMENTARY MOSAICISM AND COARSE FACIES

Organism: Homo sapiens
Source: Rat Genome Database disease ontology annotations
Evidence codes: IAGP association of genotype and phenotype

This disease is characterized by a phenotypic triad of severe developmental delay, coarse facial dysmorphisms, and Blaschkoid pigmentary mosaicism. The disorder affects both males and females.

Genes annotated directly (1):
- TFE3 (transcription factor binding to IGHM enhancer 3): IAGP from ClinVar; IAGP from OMIM; IAGP from ClinVar PMID:25741868; 2 more

Identifier: DOID:9001418
Synonyms: MRXSPF; X-linked syndromic intellectual developmental disorder with pigmentary mosaicism and coarse facies
Parent terms: is a intellectual disability; is a Facies
